Organism: Aspergillus nidulans FGSC A4
Source: Gene Ontology annotations
Aspect: biological process
Evidence codes: IBA biological aspect of ancestor; IEA electronic annotation

Genes annotated directly (3):
- ANIA_00925 (SacI domain protein): involved in, IBA
- ANIA_03841 (putative phosphoinositide phosphatase (Sac1)): involved in, IBA; IEA
- ANIA_07314 (phosphatidylinositol-3,5-bisphosphate 5-phosphatase): involved in, IBA; IEA

Genes annotated directly: involved in, IEA (7):
ANIA_11023, ANIA_00392, qutG, AN1769, ANIA_07745, ANIA_08053, ANIA_08288

GO term: phosphatidylinositol dephosphorylation
The process of removing one or more phosphate groups from a phosphatidylinositol.
Identifier: GO:0046856
Synonyms: phosphoinositide dephosphorylation
Parent terms: is a phosphatidylinositol metabolic process; is a phospholipid dephosphorylation
